# multi-pass transmembrane protein insertion into ER membrane

Organism: Saccharomyces cerevisiae S288C
Source: Gene Ontology annotations
Aspect: biological process
Evidence codes: IBA biological aspect of ancestor

A process of protein insertion of multi-pass membrane proteins into the endoplasmic reticulum (ER) membrane. Insertion of multi-pass membrane proteins is mediated by the multi-pass translocon complex and takes place following membrane insertion of the first few transmembrane segments of proteins by the SEC61 complex to promote insertion of subsequent transmembrane regions.

Genes annotated directly (1):
- YNR021W (uncharacterized protein): involved in, IBA

Identifier: GO:0160063
Parent terms: is a protein insertion into ER membrane
